Pulmonary artery stenosis
Homo sapiens, Enrichr library DisGeNET

Set type: genes associated with a disease
Resource: https://www.disgenet.org

Genes (27):
- LZTR1 (leucine zipper like post translational regulator 1)
- KAT6B (lysine acetyltransferase 6B)
- RASA2 (RAS p21 protein activator 2)
- BCL11B (BCL11 transcription factor B)
- PTPN11 (protein tyrosine phosphatase non-receptor type 11)
- WNT4 (Wnt family member 4)
- A2ML1 (alpha-2-macroglobulin like 1)
- SLC2A10 (solute carrier family 2 member 10)
- RIT1 (Ras like without CAAX 1)
- GATA4 (GATA binding protein 4)
- RPL10 (ribosomal protein L10)
- KRAS (KRas proto-oncogene, GTPase)
- RRAS (RAS related)
- BRAF (B-Raf proto-oncogene, serine/threonine kinase)
- ARHGAP31 (Rho GTPase activating protein 31)
- ELN (elastin)
- RAF1 (Raf-1 proto-oncogene, serine/threonine kinase)
- SOS2 (SOS Ras/Rho guanine nucleotide exchange factor 2)
- LTBP4 (latent transforming growth factor beta binding protein 4)
- NRAS (NRAS proto-oncogene, GTPase)
- NAA10 (N-alpha-acetyltransferase 10, NatA catalytic subunit)
- WRN (WRN RecQ like helicase)
- MGP (matrix Gla protein)
- GPC6 (glypican 6)
- ZEB2 (zinc finger E-box binding homeobox 2)
- SOS1 (SOS Ras/Rac guanine nucleotide exchange factor 1)
- GATA6 (GATA binding protein 6)
